Phenotype: increased protein localization to centromere during vegetative growth
Species: Schizosaccharomyces pombe
Database: PomBase single-locus phenotype annotations
Description: A cell phenotype observed in the vegetative growth phase of the life cycle in which the localization of a protein to the centromere of a chromosome is increased.
Identifier: FYPO:0000451
Synonyms: increased protein localisation to centromere during vegetative growth; increased protein localisation to chromosome, centromeric region during vegetative growth; increased protein localization to chromosome, centric region during vegetative growth; increased protein localization to chromosome, centromeric region during vegetative growth
Parent terms: is a abnormal protein localization to centromere during vegetative growth; is a increased protein localization to centromere
Child terms with annotated genes: increased protein localization to kinetochore during vegetative growth (10)

Genes whose perturbation gives this phenotype (6):
- ark1 (aurora kinase): ark1-as3 (amino_acid_mutation, Not assayed or wild type, Chromatin immunoprecipitation experiment) PMID:19454013
- gcn5 (SAGA complex histone acetyltransferase catalytic subunit Gcn5): gcn5delta (deletion, Chromatin immunoprecipitation experiment) PMID:36793083
- mis18 (kinetochore protein Mis18): mis18-262 (amino_acid_mutation, Not assayed or wild type, Chromatin immunoprecipitation experiment) PMID:19217403
- msc1 (Swr1 complex histone demethylase subunit Msc1): msc1delta (deletion, microscopy) PMID:28827290
- scm3 (CENP-A histone chaperone Scm3): scm3-19 (amino_acid_mutation, Not assayed or wild type, Chromatin immunoprecipitation experiment) PMID:19217403; scm3-6 (amino_acid_mutation, Not assayed or wild type, Chromatin immunoprecipitation experiment) PMID:19217403
- spc7 (outer kinetochore KNL network protein, KNL-1 family member, blinkin, Spc7): spc7-9TE (amino_acid_mutation, Not assayed or wild type, Chromatin immunoprecipitation experiment) PMID:22521786

Further genes annotated to more specific terms (9):
atb2, ctf1, dam1, dis3, mal3, mis4, mph1, nda3, rtt109
